Gene list: GLIPIZIDE
Species: Homo sapiens
Database: Harmonizome dataset DGIdb Drug Targets 2026
Link: https://dgidb.org/results?searchType=drug&searchTerms=GLIPIZIDE
Set type: drug
Association: protein-drug associations by data aggregation and curation
Measurement: association by data aggregation

Genes (7):
NOS1AP, KCNJ1, KCNJ10, ABCC8, KCNJ11, SLC2A4, G6PD
